# hydroxyproline transport

Organism: Homo sapiens
Source: Gene Ontology annotations
Aspect: biological process
Evidence codes: IDA direct assay

The directed movement of hydroxyproline into, out of or within a cell, or between cells, by means of some agent such as a transporter or pore.

Genes annotated directly (1):
- SLC1A4 (solute carrier family 1 member 4): involved in, IDA PMID:14502423

Identifier: GO:0034589
Synonyms: 4-hydroxyproline transport
Parent terms: is a amino acid transport; is a carboxylic acid transport; is a modified amino acid transport
